GO term: extracellular matrix structural constituent
Species: Mus musculus
Database: Gene Ontology annotations
Description: The action of a molecule that contributes to the structural integrity of the extracellular matrix.
Identifier: GO:0005201
Parent terms: is a structural molecule activity
Child terms with annotated genes: extracellular matrix structural constituent conferring tensile strength (42); extracellular matrix structural constituent conferring compression resistance (14); extracellular matrix constituent conferring elasticity (6); structural constituent of egg coat (3); structural constituent of synapse-associated extracellular matrix (2)
Aspect: molecular function
Evidence codes: IBA biological aspect of ancestor; IC inferred by curator; IDA direct assay; IEA electronic annotation; IMP mutant phenotype; IPI physical interaction; ISO sequence orthology; ISS sequence or structural similarity; NAS non-traceable author statement; RCA reviewed computational analysis; TAS traceable author statement

Genes annotated directly (84):
- Adipoq (adiponectin, C1Q and collagen domain containing): enables, RCA (occurs in islet of Langerhans) PMID:28071719
- Agrn (agrin): enables, RCA (occurs in islet of Langerhans) PMID:28071719; RCA (occurs in lung) PMID:22159717
- Bmper (BMP-binding endothelial regulator): enables, IBA; RCA (occurs in lung) PMID:22159717
- Col11a2 (collagen, type XI, alpha 2): enables, IC PMID:17683922; IEA
- Col1a1 (collagen, type I, alpha 1): enables, IDA PMID:15383546; IEA
- Col27a1 (collagen, type XXVII, alpha 1): enables, IDA (occurs in epiphyseal plate) PMID:22206015; IEA
- Col2a1 (collagen, type II, alpha 1): enables, IEA; ISO
- Col3a1 (collagen, type III, alpha 1): enables, IEA; ISO
- Col4a1 (collagen, type IV, alpha 1): enables, IEA; ISO
- Col4a4 (collagen, type IV, alpha 4): enables, IPI with UniProtKB:P55268 PMID:7962065; IEA; ISO
- Col4a6 (collagen, type IV, alpha 6): enables, IDA PMID:10965041; IEA
- Col5a1 (collagen, type V, alpha 1): enables, IDA PMID:15383546; IEA
- Colq (collagen like tail subunit of asymmetric acetylcholinesterase): enables, RCA (occurs in lung; occurs in colon) PMID:22159717
- Comp (cartilage oligomeric matrix protein): enables, IBA; ISO
- Creld1 (cysteine-rich with EGF-like domains 1): enables, RCA (occurs in islet of Langerhans) PMID:28071719
- Creld2 (cysteine-rich with EGF-like domains 2): enables, RCA (occurs in islet of Langerhans) PMID:28071719
- Dmbt1 (deleted in malignant brain tumors 1): enables, RCA (occurs in colon) PMID:22159717; RCA (occurs in islet of Langerhans) PMID:28071719
- Dpt (dermatopontin): enables, IDA PMID:28844660; IBA; RCA (occurs in lung; occurs in colon) PMID:22159717; RCA (occurs in islet of Langerhans) PMID:28071719
- Ecm1 (extracellular matrix protein 1): enables, RCA (occurs in lung; occurs in colon) PMID:22159717; RCA (occurs in islet of Langerhans) PMID:28071719
- Efemp1 (epidermal growth factor-containing fibulin-like extracellular matrix protein 1): enables, RCA (occurs in lung; occurs in colon) PMID:22159717; RCA (occurs in islet of Langerhans) PMID:28071719
- Emid1 (EMI domain containing 1): enables, RCA (occurs in lung) PMID:22159717
- Fbln1 (fibulin 1): enables, IEA; ISO; RCA (occurs in lung) PMID:22159717
- Fbln2 (fibulin 2): enables, IBA; RCA (occurs in lung; occurs in colon) PMID:22159717; RCA (occurs in islet of Langerhans) PMID:28071719
- Fbn1 (fibrillin 1): enables, IBA; IEA; ISO; RCA (occurs in colon) PMID:22159717; 1 more
- Fbn2 (fibrillin 2): enables, IBA; RCA (occurs in islet of Langerhans) PMID:28071719
- Fga (fibrinogen alpha chain): enables, RCA (occurs in lung; occurs in colon) PMID:22159717; RCA (occurs in islet of Langerhans) PMID:28071719
- Fgb (fibrinogen beta chain): enables, RCA (occurs in lung; occurs in colon) PMID:22159717; RCA (occurs in islet of Langerhans) PMID:28071719
- Fgg (fibrinogen gamma chain): enables, RCA (occurs in lung; occurs in colon) PMID:22159717; RCA (occurs in islet of Langerhans) PMID:28071719
- Fn1 (fibronectin 1): enables, RCA (occurs in lung; occurs in colon) PMID:22159717; RCA (occurs in islet of Langerhans) PMID:28071719
- Fras1 (Fraser extracellular matrix complex subunit 1): enables, RCA (occurs in lung) PMID:22159717
- Hmcn1 (hemicentin 1): enables, RCA (occurs in lung) PMID:22159717; RCA (occurs in islet of Langerhans) PMID:28071719
- Hmcn2 (hemicentin 2): enables, RCA (occurs in colon) PMID:22159717; RCA (occurs in islet of Langerhans) PMID:28071719
- Igfbp6 (insulin-like growth factor binding protein 6): enables, RCA (occurs in lung) PMID:22159717
- Igfbp7 (insulin-like growth factor binding protein 7): enables, RCA (occurs in lung; occurs in colon) PMID:22159717; RCA (occurs in islet of Langerhans) PMID:28071719
- Lama1 (laminin, alpha 1): enables, IDA PMID:11984530; IBA; RCA (occurs in lung; occurs in colon) PMID:22159717; RCA (occurs in islet of Langerhans) PMID:28071719
- Lama2 (laminin, alpha 2): enables, IBA; RCA (occurs in lung; occurs in colon) PMID:22159717; RCA (occurs in islet of Langerhans) PMID:28071719
- Lama3 (laminin, alpha 3): enables, IBA; RCA (occurs in lung; occurs in colon) PMID:22159717; RCA (occurs in islet of Langerhans) PMID:28071719
- Lama4 (laminin, alpha 4): enables, RCA (occurs in lung; occurs in colon) PMID:22159717; RCA (occurs in islet of Langerhans) PMID:28071719
- Lama5 (laminin, alpha 5): enables, IBA; RCA (occurs in lung; occurs in colon) PMID:22159717; RCA (occurs in islet of Langerhans) PMID:28071719
- Lamb1 (laminin B1): enables, ISS; IEA; ISO; RCA (occurs in colon) PMID:22159717; 1 more
- Lamb2 (laminin, beta 2): enables, RCA (occurs in lung; occurs in colon) PMID:22159717; RCA (occurs in islet of Langerhans) PMID:28071719
- Lamb3 (laminin, beta 3): enables, RCA (occurs in lung; occurs in colon) PMID:22159717
- Lamc1 (laminin, gamma 1): enables, ISS; ISO; RCA (occurs in lung; occurs in colon) PMID:22159717; RCA (occurs in islet of Langerhans) PMID:28071719
- Lamc2 (laminin, gamma 2): enables, RCA (occurs in lung) PMID:22159717
- Ltbp1 (latent transforming growth factor beta binding protein 1): enables, RCA (occurs in lung; occurs in colon) PMID:22159717; RCA (occurs in islet of Langerhans) PMID:28071719
- Ltbp2 (latent transforming growth factor beta binding protein 2): enables, RCA (occurs in lung) PMID:22159717; RCA (occurs in islet of Langerhans) PMID:28071719
- Ltbp4 (latent transforming growth factor beta binding protein 4): enables, RCA (occurs in lung; occurs in colon) PMID:22159717; RCA (occurs in islet of Langerhans) PMID:28071719
- Matn2 (matrilin 2): enables, RCA (occurs in colon) PMID:22159717; RCA (occurs in islet of Langerhans) PMID:28071719
- Matn4 (matrilin 4): enables, RCA (occurs in lung) PMID:22159717
- Mfap1a (microfibrillar-associated protein 1A): enables, RCA (occurs in islet of Langerhans) PMID:28071719
- Mfap1b (microfibrillar-associated protein 1B): enables, RCA (occurs in islet of Langerhans) PMID:28071719
- Mfap2 (microfibrillar-associated protein 2): enables, RCA (occurs in lung) PMID:22159717; RCA (occurs in islet of Langerhans) PMID:28071719
- Mfap4 (microfibrillar-associated protein 4): enables, RCA (occurs in lung; occurs in colon) PMID:22159717
- Mfge8 (milk fat globule EGF and factor V/VIII domain containing): enables, RCA (occurs in lung) PMID:22159717
- Mmrn1 (multimerin 1): enables, RCA (occurs in lung) PMID:22159717; RCA (occurs in islet of Langerhans) PMID:28071719
- Mmrn2 (multimerin 2): enables, RCA (occurs in lung) PMID:22159717
- Muc2 (mucin 2): enables, IDA (part of maintenance of gastrointestinal epithelium; part of mucus secretion; occurs in intestine goblet cell; occurs in mucus layer) PMID:35337837; IBA
- Nid1 (nidogen 1): enables, RCA (occurs in lung; occurs in colon) PMID:22159717; RCA (occurs in islet of Langerhans) PMID:28071719
- Nid2 (nidogen 2): enables, RCA (occurs in islet of Langerhans) PMID:28071719
- Npnt (nephronectin): enables, RCA (occurs in lung) PMID:22159717
- Ntn1 (netrin 1): enables, RCA (occurs in lung) PMID:22159717
- Ntn4 (netrin 4): enables, IDA PMID:17588941
- Otogl (otogelin-like): enables, IMP PMID:31776257; IBA
- Papln (papilin, proteoglycan-like sulfated glycoprotein): enables, RCA (occurs in lung; occurs in colon) PMID:22159717
- Pcolce2 (procollagen C-endopeptidase enhancer 2): enables, RCA (occurs in lung) PMID:22159717
- Postn (periostin, osteoblast specific factor): enables, RCA (occurs in islet of Langerhans) PMID:28071719; RCA (occurs in lung; occurs in colon) PMID:22159717
- Pxdn (peroxidasin): enables, IEA; ISO; RCA (occurs in lung; occurs in colon) PMID:22159717; RCA (occurs in islet of Langerhans) PMID:28071719
- Reln (reelin): enables, RCA (occurs in islet of Langerhans) PMID:28071719
- Slit2 (slit guidance ligand 2): enables, RCA (occurs in islet of Langerhans) PMID:28071719
- Sparc (secreted acidic cysteine rich glycoprotein): enables, RCA (occurs in islet of Langerhans) PMID:28071719
- Spon1 (spondin 1, (f-spondin) extracellular matrix protein): enables, RCA (occurs in lung) PMID:22159717
- Srpx2 (sushi-repeat-containing protein, X-linked 2): enables, RCA (occurs in colon) PMID:22159717
- Sspo (SCO-spondin): enables, IBA; RCA (occurs in islet of Langerhans) PMID:28071719
- Tecta (tectorin alpha): enables, TAS PMID:11972037; IDA PMID:9079715; IBA
- Tectb (tectorin beta): enables, TAS PMID:11972037; IDA PMID:9079715; IBA
- Tgfbi (transforming growth factor, beta induced): enables, RCA (occurs in lung; occurs in colon) PMID:22159717; RCA (occurs in islet of Langerhans) PMID:28071719
- Thbs1 (thrombospondin 1): enables, IBA; RCA (occurs in lung) PMID:22159717; RCA (occurs in islet of Langerhans) PMID:28071719
- Thbs4 (thrombospondin 4): enables, IBA; RCA (occurs in colon) PMID:22159717
- Tinagl1 (tubulointerstitial nephritis antigen-like 1): enables, RCA (occurs in lung; occurs in colon) PMID:22159717; RCA (occurs in islet of Langerhans) PMID:28071719
- Tnc (tenascin C): enables, RCA (occurs in colon) PMID:22159717; RCA (occurs in islet of Langerhans) PMID:28071719
- Vtn (vitronectin): enables, RCA (occurs in lung; occurs in colon) PMID:22159717; RCA (occurs in islet of Langerhans) PMID:28071719
- Vwa1 (von Willebrand factor A domain containing 1): enables, RCA (occurs in lung; occurs in colon) PMID:22159717; RCA (occurs in islet of Langerhans) PMID:28071719
- Vwa5a (von Willebrand factor A domain containing 5A): enables, RCA (occurs in lung; occurs in colon) PMID:22159717; RCA (occurs in islet of Langerhans) PMID:28071719
- Vwf (Von Willebrand factor): enables, IBA; RCA (occurs in lung; occurs in colon) PMID:22159717; RCA (occurs in islet of Langerhans) PMID:28071719

Genes annotated directly: enables, IEA (9):
Col11a1, Col1a2, Col24a1, Col4a2, Col4a3, Col4a5, Col5a2, Col5a3, Eln

Genes annotated directly: enables, IBA (10):
Fcgbpl1, Zan, Megf11, Muc5ac, Muc5b, Thbs3, Thbs2, Fcgbp, Muc6, Otog

Complexes and other annotated entities (37):
- Collagen type VIII trimer variant 3: enables, NAS PMID:29853175
- Matrilin-1 - Matrilin-3 complex: enables, NAS PMID:10660556
- Tenascin-X complex: enables, NAS PMID:10469149
- Collagen type XXVII trimer: enables, NAS PMID:29853175
- Collagen type IV trimer variant 1: enables, NAS PMID:29853175
- Collagen type VIII trimer variant 2: enables, NAS PMID:29853175
- Collagen type VIII trimer variant I: enables, NAS PMID:29853175
- Collagen type XI trimer variant 3: enables, NAS PMID:17876790
- Laminin221-nidogen complex: enables, NAS PMID:1678389
- TGF-beta-3 complex: enables, ISS
- Matrilin-2 complex: enables, NAS PMID:10224097
- Laminin111-nidogen complex: enables, NAS PMID:1678389
- Matrilin-4 complex: enables, NAS PMID:11279097
- Matrilin-1 complex: enables, NAS PMID:10397755
- Collagen type V trimer variant 1: enables, NAS PMID:29853175
- Collagen type VII trimer: enables, NAS PMID:29853175
- Collagen type V trimer variant 2: enables, NAS PMID:29853175
- Collagen type II trimer: enables, IDA PMID:22248926
- Tenascin-W complex: enables, NAS PMID:14709716
- Collagen type V trimer variant 3: enables, NAS PMID:29853175
- Collagen type IV trimer variant 3: enables, NAS PMID:29853175
- Collagen type XI trimer variant 1: enables, NAS PMID:17876790
- Tenascin-C complex: enables, NAS PMID:23658023
- Tenascin-R complex: enables, NAS PMID:8244531
- Collagen type I trimer: enables, NAS PMID:1916105
- Matrilin-3 complex: enables, IDA PMID:10660556
- Collagen type XI trimer variant 2: enables, NAS PMID:17876790
- Collagen type IV trimer variant 2: enables, NAS PMID:29853175
- EMILIN-1 complex: enables, NAS PMID:22566882
- Laminin211-nidogen complex: enables, NAS PMID:1678389
- EMILIN-2 complex: enables, NAS PMID:22566882
- Collagen type X trimer: enables, NAS PMID:17876790
- Collagen type III trimer: enables, NAS PMID:29853175
- Vitronectin-PAI-1 complex: enables, NAS PMID:1698787
- Collagen type XXVI trimer: enables, NAS PMID:29853175
- Collagen type XXIV trimer: enables, NAS PMID:29853175
- TGF-beta-2 complex: enables, ISS

Further genes annotated to more specific terms (49):
- Col12a1 (collagen, type XII, alpha 1)
- Vcan (versican)
- Col16a1 (collagen, type XVI, alpha 1)
- Col6a2 (collagen, type VI, alpha 2)
- Col15a1 (collagen, type XV, alpha 1)
- Prelp (proline arginine-rich end leucine-rich repeat)
- Prg2 (proteoglycan 2, bone marrow)
- Ogn (osteoglycin)
- Col6a3 (collagen, type VI, alpha 3)
- Col9a3 (collagen, type IX, alpha 3)
- Mfap5 (microfibrillar associated protein 5)
- Hapln1 (hyaluronan and proteoglycan link protein 1)
- Col6a4 (collagen, type VI, alpha 4)
- Scara3 (scavenger receptor class A, member 3)
- Col6a5 (collagen, type VI, alpha 5)
- Col22a1 (collagen, type XXII, alpha 1)
- Col13a1 (collagen, type XIII, alpha 1)
- Col8a2 (collagen, type VIII, alpha 2)
- Col19a1 (collagen, type XIX, alpha 1)
- Col25a1 (collagen, type XXV, alpha 1)
- Amelx (amelogenin, X-linked)
- Col6a1 (collagen, type VI, alpha 1)
- Emilin2 (elastin microfibril interfacer 2)
- Col9a1 (collagen, type IX, alpha 1)
- Zp3 (zona pellucida glycoprotein 3)
- Col17a1 (collagen, type XVII, alpha 1)
- Emilin1 (elastin microfibril interfacer 1)
- Lum (lumican)
- Hspg2 (perlecan (heparan sulfate proteoglycan 2))
- Zp1 (zona pellucida glycoprotein 1)
- Aspn (asporin)
- Bgn (biglycan)
- Col7a1 (collagen, type VII, alpha 1)
- Col6a6 (collagen, type VI, alpha 6)
- Efemp2 (epidermal growth factor-containing fibulin-like extracellular matrix protein 2)
- Fbln5 (fibulin 5)
- Spock2 (sparc/osteonectin, cwcv and kazal-like domains proteoglycan 2)
- Enam (enamelin)
- Ambn (ameloblastin)
- Hapln4 (hyaluronan and proteoglycan link protein 4)
- Col23a1 (collagen, type XXIII, alpha 1)
- Col10a1 (collagen, type X, alpha 1)
- Col14a1 (collagen, type XIV, alpha 1)
- Dcn (decorin)
- Col8a1 (collagen, type VIII, alpha 1)
- Col28a1 (collagen, type XXVIII, alpha 1)
- Zp2 (zona pellucida glycoprotein 2)
- Col9a2 (collagen, type IX, alpha 2)
- Col18a1 (collagen, type XVIII, alpha 1)
